Organism: Homo sapiens
Source: Harmonizome dataset Rummagene Transcription Factor Associations 2026
Set type: transcription factor
Association: gene-transcription factor associations from automated text-mining of biomedical literature
Measurement: association by text-mining

Genes (24):
ACAN ADGRA3 AKIRIN2 AMBRA1 ARNT BPNT2 C1QTNF9 CDHR4 FZD8 HACD1 KAZALD1 KLHL20 KRT18 LRAT MACIR MED8 MPDZ NFKBIA PHRF1 RAVER2 SGMS1 SKAP1 STC1 U2AF1L4

Set: PMC7616986-EMS181817-supplement-Supplemenatry_tables.pdf-210-FOXA1_FOXA1
Study: PMC7616986
